Organism: Homo sapiens
Source: Harmonizome dataset GO Biological Process Annotations 2015
Set type: biological process

Genes (54):
OLFM4 FGR ABCA7 C3 CD36 CD300A GAS6 F2RL1 CAMK1D CSK ABR TGFB1 RAB27A CD47 TULP1 ITGAV AHSG PTEN CCL2 PRTN3 PTX3 NOD2 GATA2 SPACA3 HCK
RACK1 SCARB1 ADIPOQ C4BPB SNX3 CNN2 C4BPA C2 SYK MFGE8 ITGA2 HMGB1 MERTK SLC11A1 CALR IL1B SFTPD TUB MBL2 NCKAP1L FCER1G PYCARD TNF AZU1 LMAN2
BCR ALOX15 DOCK2 PPARG

Gene set: regulation of phagocytosis
Any process that modulates the frequency, rate or extent of phagocytosis, the process in which phagocytes engulf external particulate material. (Gene Ontology, GO_0050764)
Link: http://amigo.geneontology.org/amigo/term/GO:0050764
